GOBP_RESPONSE_TO_INTERLEUKIN_2
Mus musculus, MSigDB 2026.2.Mm, GO biological process

response to interleukin-2

Exact source: GO:0070669

Members (18):
- Cd7 (CD7 antigen)
- Cited1 (Cbp/p300-interacting transactivator with Glu/Asp-rich carboxy-terminal domain 1)
- Ezr (ezrin)
- Gab3 (growth factor receptor bound protein 2-associated protein 3)
- Ifng (interferon gamma)
- Il2 (interleukin 2)
- Il2ra (interleukin 2 receptor, alpha chain)
- Il2rb (interleukin 2 receptor, beta chain)
- Il2rg (interleukin 2 receptor, gamma chain)
- Jak1 (Janus kinase 1)
- Jak3 (Janus kinase 3)
- Prkaca (protein kinase, cAMP dependent, catalytic, alpha)
- Ptpn2 (protein tyrosine phosphatase, non-receptor type 2)
- Sectm1a (secreted and transmembrane 1A)
- Sectm1b (secreted and transmembrane 1B)
- Stat3 (signal transducer and activator of transcription 3)
- Stat5a (signal transducer and activator of transcription 5A)
- Stat5b (signal transducer and activator of transcription 5B)
